Organism: Homo sapiens
Source: Enrichr library DSigDB
Set type: genes related to a drug: targets, kinase assay hits, perturbation signatures and literature links
Resource: http://tanlab.ucdenver.edu/DSigDB/DSigDBv1.0/

Genes (22):
FEN1, CBFB, TDP1, CYP1A1, BAX, HEY2, RUNX1, POLB, PRMT1, POLI, CCNA2, TP53, NOTCH1, POLK, HEY1, GSTO1, CCND1, EHMT2, DRD3, HPGD, GAA, HES1

Gene set: Baicalin CTD 00001780
